PMC3230300__F2
Homo sapiens, Harmonizome dataset PFOCR Pathway Figure Associations 2024

Mucins in the Pathogenesis of Breast Cancer: Implications in Diagnosis, Prognosis and Therapy (Pathway Figure Optical Character Recognition, )

Study: PMC3230300
Link: https://pfocr.wikipathways.org/figures/PMC3230300__F2.html
Set type: pathway
Association: protein-pathway associations extracted from figures in published literature
Measurement: association by literature curation

Genes (8):
BAX, DAO, ELK1, EGF, ICAM1, ERBB2, AR, EGFR
